# NF-Y

Organism: Homo sapiens
Source: miEAA, TransmiR Transcription factors precursor

microRNAs (5):
hsa-mir-130b hsa-mir-17 hsa-mir-181a-2 hsa-mir-21 hsa-mir-301b
